Transcription factor: ZNF687 (zinc finger protein 687)
Species: Homo sapiens
Database: ChEA3 tissue library, brain
Content: genes co-expressed with the factor in samples of this tissue

Co-expressed genes (300):
TRIM28, FADS2, EEF2, GANAB, KHSRP, RAVER1, FSCN1, ATXN2L, SEPTIN9, PRRC2A, FASN, LLGL1, EIF4A1, AGRN, NDOR1, PTPRF, HNRNPUL1, SCRIB, PTBP1, PPAN-P2RY11, AKT1, SBNO2, TSSK5P, U2AF2, EIF4G1,
LMNB2, SLC4A2, DDR1, SF3A2, APH1A, HDGF, VARS1, BCL9L, PFN1, NOTCH1, CAPN1, FBXL19, SAXO1, KDF1, BAG6, SLC7A5, PRKCSH, FLII, MTA2, UPF1, CERS2, DAG1, CDK16, VCP, MAZ,
HNRNPL, HMGA1, ARHGDIA, DBN1, NES, TMEM132A, POLR2A, RHOF, RBM14, AQP10, SURF4, ZBTB7B, ACTN4, PPP1R3A, PRMT1, SEC61A1, RP5-964H19.2, UBA1, GNB2, TNRC18, PKN1, PLXNB2, TTYH3, CFL1, GJD3,
FLNA, TEKTIP1, DCAF15, HCFC1, DPP9, MCL1, LAMA5, LAMP1, NDST1, PSMD3, EFNA2, EIF4H, TMEM259, SYMPK, CARM1, OBSL1, BLTP2, EIF3B, BHLHA15, MLEC, ILF3, JUP, LONP1, FZR1, GCN1,
P4HB, CALR, SLC75A1, BRD2, RNF40, CDC42EP1, EIF5A, PLCG1, MAGED4, SHC1, SF1, STRN4, GPAA1, TRAF4, RALY, LRP5, KRT7, CNOT12, SDF4, MST1R, LSR, MGAT1, GALNT2, OSTCP4, TBC1D16,
BSG, INTS1, MAF1, GNAI2, MROH6, CHTF8, RIC8A, SBF1, INPPL1, ERBB2, SLC52A2, XAB2, LPCAT1, SREBF2, LDB1, RP13-1032I1.10, TTLL12, SMARCD2, EWSR1, LSS, IKBKGP1, ZC3H7B, RPL8, CD276, NECTIN1,
CORO1B, IGFBP2, GTPBP1, RP11-20I23.3, HDLBP, RHOD, NACC1, YBX1, SGTA, WDR1, ANAPC2, TLN1, ADAM15, MAN2B1, SPPL2B, SENP3, PIEZO1, SCAF1, SZRD1, UNC119B, ARVCF, NELFB, WDR6, KDM5C, ZBTB12,
PTK7, C19orf33, SND1, CNTFR, SELENON, SCAP, RAB5C, PBX2, GOLGA2P7, TRAF7, PDIA4, RAB1B, SMG5, AP3D1, PLXNA1, LZTS2, PTPRS, B3GNT3, NECTIN2, SHISA5, ARHGEF40, RNF187, RP11-178C3.8, DCHS1, EPS8L2,
CSNK1E, MAPKAPK2, LMF2, CDH24, CCAR2, CELSR2, NOTCH3, CHD4, CLPTM1, ZYX, GIPC1, CHERP, NKX2-8, ARFGAP1, PCBP4, BOP1, SEMA4B, DLGAP4, NBEAL2, RP11-1081L13.3, SKIC2, SCARF2, FLNC, FBXO47, KRT8P18,
CIRBP, FBRS, NUMA1, DMRTB1, KRT8P44, RPS2P5, GPC1, DHCR24, ZNF787, ISY1-RAB43, PRR12, GRB7, PPP1R18, LASP1, SLC7A1, PREX1, SRRM2, TOMM40, BCAR1, PCGF2, WBP1, SF3A1, SLC39A7, OR10G1P, PABPC1,
NLGN2, REPIN1, CRB2, LRFN4, RPL4, LAMB3, ABHD16B, MKNK2, SLC34A3, RPS6KA1, B4GALNT4, PLEC, DOT1L, PKM, SLC6A9, TCF3, ERF, ADRM1, MRC2, ZFAND3, RP11-361M10.4, BTBD2, SLC12A4, LMNB1, RBCK1,
PGAP6, MED16, TM9SF4, USF2, CHPF, SFN, PKP3, MEGF8, H1-10, RP4-789D17.4, KDELR1, MYO9B, ARF1, DDIT4, ABL1, GTF3C1, PPP1R16A, LRP10, DLST, ZNF664, LRRC59, BCL2L1, RELA, KDM6B, C1QL4
